Organism: Drosophila melanogaster
Source: Gene Ontology annotations
Aspect: molecular function
Evidence codes: IBA biological aspect of ancestor; IDA direct assay; IEA electronic annotation; ISS sequence or structural similarity

Genes annotated directly (1):
- Nadsyn (NAD synthetase): enables, IDA PMID:36476387; IEA; ISS; IBA

GO term: NAD+ synthase (glutamine-hydrolyzing) activity
Catalysis of the reaction: deamido-NAD+ + L-glutamine + ATP + H2O = L-glutamate + AMP + diphosphate + NAD+ + H+.
Identifier: GO:0003952
Synonyms: NAD synthase (glutamine-hydrolyzing) activity
Parent terms: is a carbon-nitrogen ligase activity, with glutamine as amido-N-donor
